spermatogenic failure 16
Mus musculus, Alliance of Genome Resources disease annotations

A male infertility due to acephalic spermatozoa that is characterized by autosomal recessive inheritance of acephalic spermatozoa that has material basis in mutation in the SUN5 gene on chromosome 20q11.

Identifier: DOID:0070184
Synonyms: SPGF16
Parent terms: is a autosomal recessive disease; is a male infertility due to acephalic spermatozoa
Evidence codes: IEA electronic annotation

Associated genes (1):
- Sun5 (Sad1 and UNC84 domain containing 5): implicated via orthology, IEA based on SUN5 (Hsa)
